Gene list: seronegative
Species: Homo sapiens
Database: Harmonizome dataset GeneRIF Biological Term Annotations
Set type: biological term
Association: gene-biological term associations from literature-supported statements describing functions of genes
Measurement: association by literature curation

Genes (27):
GP2, LRP1, MMP3, TLR3, CLEC4M, FOXP3, XRCC1, VDR, DOK7, CCR5, HLA-B, STAT4, IL6, IRF5, CD209, MUSK, CYP1A2, STAT3, CCR2, CXCL12, RAPSN, IL10, KIR3DS1, MOG, KIR2DS4,
MEFV, AQP4
